Organism: Dictyostelium discoideum
Source: Gene Ontology annotations
Aspect: biological process
Evidence codes: IEA electronic annotation; IEP expression pattern; IMP mutant phenotype

Genes annotated directly (5):
- DDB_G0268698 (hypothetical protein): involved in, IEA
- DDB_G0279231 (hypothetical protein): acts upstream of or within, IMP PMID:26036668
- DDB_G0281991 (hypothetical protein): acts upstream of or within, IMP PMID:26036668
- sodB (superoxide dismutase): acts upstream of or within, IEP PMID:12186757
- sodD (superoxide dismutase): acts upstream of or within, IMP PMID:12499634

Further genes annotated to more specific terms (16):
- acaA (adenylate cyclase)
- DDB_G0294609 (hypothetical protein)
- H3b (histone H3)
- regA (cAMP phosphodiesterase)
- ctnA (component of the counting factor complex)
- carA-1 (G-protein-coupled receptor)
- carA-2 (G-protein-coupled receptor)
- adprt1A (NAD+ ADP-ribosyltransferase)
- csaA (cell adhesion molecule)
- H3c (histone H3)
- adprt4 (BRCT domain-containing protein)
- adprt1B (NAD+ ADP-ribosyltransferase)
- DDB_G0268826 (hypothetical protein)
- ercc1 (DNA excision repair protein 1)
- yakA (DYRK family protein kinase)
- repB (transcription factor IIH subunit)

GO term: response to UV
Any process that results in a change in state or activity of a cell or an organism (in terms of movement, secretion, enzyme production, gene expression, etc.) as a result of an ultraviolet radiation (UV light) stimulus. Ultraviolet radiation is electromagnetic radiation with a wavelength in the range of 10 to 380 nanometers.
Identifier: GO:0009411
Synonyms: response to ultraviolet light stimulus; response to ultraviolet radiation stimulus; response to UV light stimulus; response to UV radiation stimulus
Parent terms: is a response to light stimulus
Child terms with annotated genes: UV protection (1); response to UV-B (1); response to UV-C (10); cellular response to UV (5)
